Organism: Homo sapiens
Source: Alliance of Genome Resources disease annotations
Evidence codes: IAGP association of genotype and phenotype; IDA direct assay; IEA electronic annotation; IEP expression pattern; IMP mutant phenotype

Associated genes (44):
- ABCB1 (ATP binding cassette subfamily B member 1): marker, IEP PMID:11888090
- APOC3 (apolipoprotein C3): marker, IEP PMID:22160518
- BCL2L1 (BCL2 like 1): marker, IEP PMID:15717629
- BMP7 (bone morphogenetic protein 7): marker via orthology, IEA based on Bmp7 (Rno)
- BRCA2 (BRCA2 DNA repair associated): implicated, IAGP; IAGP PMID:15689453
- CCND2 (cyclin D2): marker, IEP PMID:15797629
- CD44 (CD44 molecule (IN blood group)): marker, IEP PMID:12131349
- CDK4 (cyclin dependent kinase 4): marker, IEP PMID:15797629
- CDKN1B (cyclin dependent kinase inhibitor 1B): marker, IEP PMID:14760081
- CDKN2A (cyclin dependent kinase inhibitor 2A): marker, IEP PMID:17369505
- CTNNB1 (catenin beta 1): marker, IEP PMID:12890743 | implicated, IAGP PMID:12239584
- CXCR2 (C-X-C motif chemokine receptor 2): marker, IEP PMID:17634442
- DIS3L2 (DIS3 like 3'-5' exoribonuclease 2): implicated, IAGP PMID:22306653
- ERBB2 (erb-b2 receptor tyrosine kinase 2): marker, IEP PMID:16932912
- FLT1 (fms related receptor tyrosine kinase 1): marker, IEP PMID:12560388
- FZD7 (frizzled class receptor 7): marker, IEP PMID:12057921
- H19 (H19 imprinted maternally expressed transcript): implicated, IAGP; IDA PMID:11436121
- HIF1A (hypoxia inducible factor 1 subunit alpha): marker, IEP PMID:17937859
- IGF1R (insulin like growth factor 1 receptor): implicated, IMP PMID:8390684; IMP PMID:22529373 | marker, IEP PMID:8390684
- IGF2R (insulin like growth factor 2 receptor): implicated, IAGP PMID:9070652
- JUP (junction plakoglobin): marker, IEP PMID:17633921
- KDM4D (lysine demethylase 4D): marker, IEP PMID:24219278
- KIT (KIT proto-oncogene, receptor tyrosine kinase): marker, IEP PMID:19010635
- LIN28A (lin-28 RNA binding posttranscriptional regulator A): implicated via orthology, IEA based on Lin28a (Mmu)
- MTHFR (methylenetetrahydrofolate reductase): implicated, IAGP PMID:19346876
- MYC (MYC proto-oncogene, bHLH transcription factor): marker, IEP PMID:18260125
- PAK1 (p21 (RAC1) activated kinase 1): marker, IEP PMID:12165855
- PAX2 (paired box 2): marker, IEP PMID:12057921 | marker via orthology, IEA based on Pax2 (Rno)
- PCNA (proliferating cell nuclear antigen): marker, IEP PMID:11869017
- PTGS2 (prostaglandin-endoperoxide synthase 2): marker, IEP PMID:16945639
- SERPINF1 (serpin family F member 1): marker, IEP PMID:16863836
- SIX1 (SIX homeobox 1): marker, IEP PMID:22180226 | implicated, IAGP PMID:25670083
- SLC2A1 (solute carrier family 2 member 1): marker, IEP PMID:22483234
- STAT1 (signal transducer and activator of transcription 1): marker, IEP PMID:16799645
- STAT3 (signal transducer and activator of transcription 3): marker, IEP PMID:17937859
- TERC (telomerase RNA component): marker, IEP PMID:16172460
- TERT (telomerase reverse transcriptase): marker, IEP PMID:16172460
- TIMP4 (TIMP metallopeptidase inhibitor 4): implicated, IMP PMID:11466614
- TOP2A (DNA topoisomerase II alpha): marker, IEP PMID:16556665; IEP PMID:12438255
- TP73 (tumor protein p73): implicated, IAGP PMID:10760569
- VEGFC (vascular endothelial growth factor C): marker, IEP PMID:17257131
- VHL (von Hippel-Lindau tumor suppressor): marker via orthology, IEA based on Vhl (Rno)
- WIF1 (Wnt inhibitory factor 1): marker, IEP PMID:16575872
- WT1 (WT1 transcription factor): implicated, IAGP PMID:8381965; IAGP | marker, IEP PMID:1316081

Associated genes: implicated, IAGP (4):
DICER1, GPC3, POU6F2, REST

Further genes annotated to more specific terms (9):
BMI1 EZH2 VEGFA SIX2 SALL1 TRIM28 TEK PAX6 SUZ12

Disease: nephroblastoma
A kidney cancer that affects the kidneys and typically occuring in children.
Identifier: DOID:2154
Synonyms: bilateral Wilms tumor; childhood renal Wilms' cancer; nephroblastomas; renal Wilms tumor; Wilm's tumor; Wilms tumor
Parent terms: is a kidney cancer; is a Complex and Mixed Neoplasms; is a Hereditary Neoplastic Syndromes
Child terms with annotated genes: Perlman syndrome (1); WAGR syndrome (1); Denys-Drash syndrome (1); renal Wilms' tumor (10); hereditary Wilms' tumor (1)
